Gene set: ALPRAZOLAM
Species: Homo sapiens
Database: Harmonizome dataset DGIdb Drug Targets 2026
Description: A member of the class of triazolobenzodiazepines that is 4H-[1,2,4]triazolo[4,3-a][1,4]benzodiazepine carrying methyl, phenyl and chloro substituents at positions 1, 6 and 8 respectively. Alprazolam is only found in individuals that have taken this drug. (Chemical Entities of Biological Interest Ontology, CHEBI_2611)
Link: https://dgidb.org/results?searchType=drug&searchTerms=ALPRAZOLAM
Set type: drug
Association: protein-drug associations by data aggregation and curation
Measurement: association by data aggregation

Genes (30):
BRDT, PBRM1, BRD3, BRD2, CREBBP, TSPO, GABRR3, GABRR2, GABRQ, GABRG1, GABRE, GABRD, GABRB3, GABRB1, GABRG2, GABRP, GABRA3, GABRB2, GABRA5, GABRA2, GABRG3, BRD4, GABRA1, GABRA4, GABRA6,
CXCL8, GABRR1, CYP3A5, HPGD, CYP3A4
